Compound: RAS INHIBITOR
Species: Homo sapiens
Database: DGIdb

Targets (4):
- BIRC5 (baculoviral IAP repeat containing 5): NCI
- E2F1 (E2F transcription factor 1): NCI
- PIK3CA (phosphatidylinositol-4,5-bisphosphate 3-kinase catalytic subunit alpha): NCI
- PIK3CG (phosphatidylinositol-4,5-bisphosphate 3-kinase catalytic subunit gamma): NCI
